Organism: Homo sapiens
Source: miEAA, miRWalk GO mature

microRNAs (30):
hsa-let-7a-5p hsa-let-7b-5p hsa-let-7e-5p hsa-miR-10a-5p hsa-miR-10b-5p hsa-miR-1229-3p hsa-miR-124-3p hsa-miR-128-3p hsa-miR-132-3p hsa-miR-181a-5p hsa-miR-183-5p hsa-miR-18a-3p hsa-miR-192-5p hsa-miR-193b-3p hsa-miR-20a-3p hsa-miR-21-5p hsa-miR-210-3p hsa-miR-215-5p hsa-miR-25-3p hsa-miR-26b-5p hsa-miR-30b-5p hsa-miR-320a-3p hsa-miR-335-5p hsa-miR-370-3p hsa-miR-421
hsa-miR-454-3p hsa-miR-484 hsa-miR-615-3p hsa-miR-877-3p hsa-miR-98-5p

microRNA set: GO0050890 cognition
